Organism: Homo sapiens
Source: DisGeNET, all sources
Class: Finding

Score 0.1 to 0.3 (11):
ERCC8 EDNRB ERCC6 MYH3 OPA1 MTMR2 NDRG1 EBP GJC2 DIAPH3 HGSNAT

Disease: Abnormal auditory evoked potential
UMLS: C0522216
